Kajikia audax: curated Gene Ontology annotations
Source: UniProt-GOA
Evidence codes: ISS sequence or structural similarity

mitochondrial matrix (cellular component, GO:0005759)
- cs (Citrate synthase, mitochondrial): located in, ISS

carbohydrate metabolic process (biological process, GO:0005975)
- cs: involved in, ISS

citrate synthase activity (molecular function, GO:0036440)
- cs: enables, ISS

identical protein binding (molecular function, GO:0042802)
- cs: enables, ISS
